Organism: Homo sapiens
Source: Harmonizome dataset Pathway Commons Protein-Protein Interactions
Set type: interacting protein
Association: protein-protein associations from low-throughput or high-throughput protein-protein interaction data
Measurement: association by data aggregation

Genes (6):
TNF HNF4A MMP2 MMP3 ELAVL1 MMP14

Gene list: SPOCK1
sparc/osteonectin, cwcv and kazal-like domains proteoglycan (testican) 1. This gene encodes the protein core of a seminal plasma proteoglycan containing chondroitin- and heparan-sulfate chains. The protein's function is unknown, although similarity to thyropin-type cysteine protease-inhibitors suggests its function may be related to protease inhibition. [provided by RefSeq, Jul 2008] (NCBI Entrez Gene Database, 6695)
Link: http://www.ncbi.nlm.nih.gov/gene/6695
